# RP11-458D21.2

Organism: Homo sapiens
Source: miEAA, NPInter mature

microRNAs (16):
- hsa-miR-15b-5p
- hsa-miR-200a-5p
- hsa-miR-497-3p
- hsa-miR-361-3p
- hsa-miR-326
- hsa-miR-133b
- hsa-miR-34a-3p
- hsa-miR-202-3p
- hsa-miR-330-3p
- hsa-miR-424-5p
- hsa-miR-141-3p
- hsa-miR-452-3p
- hsa-miR-106a-3p
- hsa-miR-200c-3p
- hsa-miR-892c-3p
- hsa-miR-4676-3p
